Organism: Mus musculus
Source: miEAA, GO Annotations indirect mature

microRNAs (17):
mmu-miR-132-3p mmu-miR-136-5p mmu-miR-149-5p mmu-miR-181a-5p mmu-miR-1896 mmu-miR-22-3p mmu-miR-223-3p mmu-miR-3064-5p mmu-miR-3085-3p mmu-miR-3087-3p mmu-miR-30e-5p mmu-miR-3113-5p mmu-miR-324-3p mmu-miR-3470b mmu-miR-362-5p mmu-miR-669f-3p mmu-miR-7b-5p

microRNA set: proprioception (GO:0019230)
